Set: symmetric synapse
Species: Homo sapiens
Database: Harmonizome dataset COMPARTMENTS Text-mining Protein Localization Evidence Scores
Description: A type of synapse occurring primarily on dendrite shafts and neuronal cell bodies. Symmetric synapses involve axons containing clusters of predominantly flattened or elongated vesicles and do not contain a prominent postsynaptic density. (Gene Ontology, GO_0032280)
Set type: cellular component
Association: protein-cellular component associations from automated text-mining of biomedical literature
Measurement: association by text-mining

Genes (68):
- PVALB (parvalbumin)
- TH (tyrosine hydroxylase)
- GAD2 (glutamate decarboxylase 2)
- CALB1 (calbindin 1)
- TAC1 (tachykinin precursor 1)
- SLC6A1 (solute carrier family 6 member 1)
- CHAT (choline O-acetyltransferase)
- SLC32A1 (solute carrier family 32 member 1)
- MARCHF7 (membrane associated ring-CH-type finger 7)
- CALB2 (calbindin 2)
- PNMT (phenylethanolamine N-methyltransferase)
- SLC17A6 (solute carrier family 17 member 6)
- SLC17A8 (solute carrier family 17 member 8)
- CCK (cholecystokinin)
- IQSEC3 (IQ motif and Sec7 domain ArfGEF 3)
- GRM5 (glutamate metabotropic receptor 5)
- DBH (dopamine beta-hydroxylase)
- GRM1 (glutamate metabotropic receptor 1)
- PDYN (prodynorphin)
- SLC17A7 (solute carrier family 17 member 7)
- NPY (neuropeptide Y)
- CNR1 (cannabinoid receptor 1)
- TACR1 (tachykinin receptor 1)
- SST (somatostatin)
- OPRM1 (opioid receptor mu 1)
- SDF4 (stromal cell derived factor 4)
- PORCN (porcupine O-acyltransferase)
- RGS10 (regulator of G protein signaling 10)
- CARTPT (CART prepropeptide)
- DDX11 (DEAD/H-box helicase 11)
- SLC18A3 (solute carrier family 18 member A3)
- GYPE (glycophorin E (MNS blood group))
- NLGN2 (neuroligin 2)
- GRIA1 (glutamate ionotropic receptor AMPA type subunit 1)
- GRM8 (glutamate metabotropic receptor 8)
- TOR1A (torsin family 1 member A)
- MAGI2 (membrane associated guanylate kinase, WW and PDZ domain containing 2)
- CRH (corticotropin releasing hormone)
- STX1B (syntaxin 1B)
- RAB3C (RAB3C, member RAS oncogene family)
- OPRK1 (opioid receptor kappa 1)
- RELN (reelin)
- GAD1 (glutamate decarboxylase 1)
- SLC30A3 (solute carrier family 30 member 3)
- FCN3 (ficolin 3)
- SV2B (synaptic vesicle glycoprotein 2B)
- GRIK4 (glutamate ionotropic receptor kainate type subunit 4)
- DRD2 (dopamine receptor D2)
- LHB (luteinizing hormone subunit beta)
- CRHR2 (corticotropin releasing hormone receptor 2)
- INA (internexin neuronal intermediate filament protein alpha)
- GRM7 (glutamate metabotropic receptor 7)
- TNR (tenascin R)
- TAP1 (transporter 1, ATP binding cassette subfamily B member)
- SLC16A7 (solute carrier family 16 member 7)
- GRIA3 (glutamate ionotropic receptor AMPA type subunit 3)
- ADRA2A (adrenoceptor alpha 2A)
- NPS (neuropeptide S)
- NLGN1 (neuroligin 1)
- HCN2 (hyperpolarization activated cyclic nucleotide gated potassium and sodium channel 2)
- DISC1 (DISC1 scaffold protein)
- GRM4 (glutamate metabotropic receptor 4)
- HCN1 (hyperpolarization activated cyclic nucleotide gated potassium channel 1)
- PDSS1 (decaprenyl diphosphate synthase subunit 1)
- GRIK1 (glutamate ionotropic receptor kainate type subunit 1)
- GNRH1 (gonadotropin releasing hormone 1)
- VAMP1 (vesicle associated membrane protein 1)
- SYT2 (synaptotagmin 2)
